Organism: Homo sapiens
Source: Enrichr library Rummagene signatures
Set type: gene sets mined from supplementary tables of open-access papers
Resource: https://rummagene.com/

Labelled up (526):
ABAT ABCA5 ACAA2 ACAD11 ACADVL ACKR3 ACTA2 ADA ADHFE1 ADSS1 ADTRP AHNAK2 AIG1 AK3 AKAP12 AKT1S1 ALDH1L2 ALDOC ANAPC13 ANGPT1 AP1G2 APOE ARHGEF5 ARID5B ARL6IP5
ARL9 ARRB2 ARRDC3 ARSG ASS1 ATG2B ATL1 ATOSA ATOSB ATP5F1C ATP9A AVPI1 B4GALT1 BBIP1 BBLN BBOF1 BBS4 BCDIN3D BCL11A BCL6 BEX4 BLOC1S3 BLVRB BMAL1 BMP2
BNC1 BTG1 CA11 CALCOCO1 CALHM6 CAMTA2 CAPN3 CAVIN2 CBLB CBX8 CCDC169 CCDC24 CCDC85A CCN5 CCNDBP1 CCNYL1 CCNYL2 CCNYL3 CCR10 CD109 CD24 CDA CDH13 CDH2 CDIPT
CDKN1C CDS1 CEP68 CFAP300 CFAP36 CFAP68 CFAP70 CFLAR CHD1L CHMP1B CHN1 CHURC1 CIDEC CLK4 CMTM3 CNR1 COL16A1 COL4A6 COL7A1 COXFA4 CPE CPVL CREB3L4 CREBRF CRIP2
CRYAB CRYGS CTSL CTSV CYB5D1 CYB5R1 CYP1B1 DAAM1 DALRD3 DBP DDR1 DDX6 DEPTOR DEXI DGKA DGKD DGKE DHRS3 DIXDC1 DKK3 DMTF1 DNAAF11 DNAI4 DNAJC12 DNAJC4
DOC2A DST DTWD1 DTX3 DTX4 DUOX1 DUSP1 DUSP10 DUSP2 DUSP28 DYNLRB2 DZIP1 EAF2 EBAG9 EBP ECHDC2 EEF1A2 EEF1AKMT3 EFEMP2 EFHC1 EFNA1 EID3 ELOVL3 EMP1 ENPP2
EPM2A ERP44 ETFB ETFDH ETFRF1 EXD2 F11R FAM43A FAM8A1 FBXL15 FBXO32 FBXO4 FGD4 FGF18 FGF2 FOXD1 FRAT1 FTL G6PC3 GABARAPL1 GABARAPL3 GABRE GASK1B GATA2 GATA3
GCLC GCOM1 GEMIN8 GJC1 GLCCI1 GLRX GLT8D2 GM2A GNAI1 GOLGA2 GOPC GPATCH2 GPNMB GPR85 GRAMD2A GRTP1 GSN H2BC5 HDAC5 HECA HECW2 HES1 HEXIM2 HNRNPA3 HOXA1
HOXA3 HOXA9 HOXB3 HOXB6 HOXB7 HOXC6 HPGD HPSE HSD11B2 HSPA1A HSPA2 ID2 ID3 IFNGR1 IFNLR1 IGF1R IGFBP6 IL11RA IL1R1 IL1R2 IL23A IL33R IL6R INO80B INPP5K
IQCB1 IRX3 IRX5 ITPRIPL2 JUNB KCNH5 KCNN4 KCTD11 KDM6B KDM7A KICS2 KITLG KLF9 KLHL21 KLHL24 KRABD5 KREMEN1 KRT81 KYNU LAMB1 LDAF1 LEKR1 LENG8 LHX6 LIN7A
LMBRD2 LNX2 LOX LPAR2 LRP10 LRRC28 LXN LY6E LYPD1 LYPD3 LZTFL1 MAFB MAFK MAP1LC3A MAP3K8 MARF1 MBD4 MCEE MCPH1 MEF2C MEGF6 MFF MFGE8 MFSD11 MFSD6
MICAL1 MLLT11 MME MMP2 MOB3B MORN2 MOSMO MPC2 MPPE1 MRAS MRPL36 MRPS33 MSX2 MTCP1 MTUS1 MXD4 MXI1 MYO1E MYSM1 MYZAP N4BP2L1 NABP1 NAP1L5 NAPEPLD NEBL
NEDD9 NEK9 NETO2 NFATC2IP NHSL3 NIPAL3 NIT1 NMRK1 NNMT NPL NPR3 NRCAM NTN4 OFD1 OLFML3 ORMDL1 P4HA1 P4HA2 PABPC1L PARM1 PATJ PBLD PCDH9 PCMTD1 PDCD2
PDCD4 PDE4DIP PDGFD PDLIM4 PELI2 PERP PHLDB3 PIGM PJVK PKIB PLAGL1 PLCL1 PLCXD1 PLEKHA1 PLEKHA7 PLEKHF1 PLEKHG2 PLEKHG4 PLPP5 PLSCR1 PNRC1 POLD4 POLR2M PPL PPP1R3C
PRDM1 PRDX5 PREP PREPL PRKAA1 PRKD2 PRNP PRR13 PSAP PTGER2 PTGFR PTGFRN PTGR1 PTPRO QPCT RAB13 RAB3D RABAC1 RAP1GAP2 RBM18 RBM48 RBPMS REEP6 RELL2 RETREG1
RETSAT RFLNB RHOB RHOBTB3 RHOD RHOQ RIDA RINT1 RMND1 RNASE4 RNASET2 RNF141 RNF167 RNF20 RNF44 RSL1D1 RSRP1 RTKN SACK1H SDC4 SDR39U1 SELENBP1 SELENOW SERINC3 SESN2
SESN3 SIPA1L2 SLC12A8 SLC13A3 SLC16A1 SLC16A4 SLC17A5 SLC26A11 SLC26A2 SLC27A2 SLC27A3 SLC29A3 SLC30A5 SLC35F5 SLC66A3 SLC6A8 SLC9B2 SLFN5 SLITRK6 SMIM14 SMIM19 SNCA SOD2 SOX4 SPAG4
SPOCK1 SQLE SQSTM1 SRD5A3 SSBP2 ST3GAL1 STAT2 STC2 STK36 STOM STON2 STX11 STXBP1 STXBP3 SUSD2 SYT12 TACSTD2 TAF12 TAGLN TARS3 TBX3 TCF4 TCP11L2 TENT5B TFAP2A
TGFB1 TGFBI THBD THBS3 THEM4 TM2D1 TM2D3 TMC5 TMEM145 TMEM178A TMEM179B TMEM267 TMEM59 TMEM67 TNS4 TOB1 TPD52L1 TPM2 TPP1 TRA2A TRIB1 TRIM29 TRIM35 TRIM52 TRIM58
TRIM59 TRIM7 TRNP1 TRPT1 TSC22D3 TSPYL2 TTC14 TTC17 TTC33 TTLL3 TTPAL TWIST1 TXNIP UBALD1 UBN2 UQCRC2 URGCP USE1 USP18 USP36 USP41P USP53 VAMP1 VGLL3 VLDLR
VSIR VWDE WDR45 WHRN WSB1 YPEL2 ZBTB25 ZC3H12A ZCCHC7 ZDHHC21 ZEB2 ZFP36 ZKSCAN1 ZMAT3 ZNF18 ZNF267 ZNF383 ZNF397 ZNF503 ZNF518A ZNF557 ZNF558 ZNF593 ZNF846 ZPR1
ZSWIM8

Set: PMC4587865-13148 2015 138 MOESM3 ESM.xlsx-231 UP Final List-Gene Symbol
Study: PMC4587865
